# HP_ANEMIA_DUE_TO_REDUCED_LIFE_SPAN_OF_RED_CELLS

Organism: Homo sapiens
Source: MSigDB 2026.2.Hs, Human Phenotype Ontology

Anemia due to reduced life span of red cells. A type of anemia related to a reduction in the average life span of red blood cells in the peripheral circulation, which is normally around 120 days. [https://orcid.org/0000-0003-2945-4463]

Members (166):
LRBA, TLR8, BLK, LAT, DRG1, DNASE1, KDM6A, G6PD, NRAS, LCP2, IGHG1, SOCS1, PSMG2, CASP10, TPP2, ADA, RASGRP1, EPB41, CPOX, STK4, HELLPAR, EPB42, RFX5, THBD, GP1BA,
HBA1, RHAG, HK1, UBE2L3, HBA2, PIEZO1, GYPC, ALAD, CIITA, AK1, FOXN1, JAZF1, CD46, LCAT, SLC19A1, FCGR3B, C4B, PNP, FECH, GATA1, TNIP1, C1GALT1C1, NLRP1, RFXANK, GALT,
IL2RB, IFIH1, GNA14, IRAK1, PAN2, ARPC5, TNFRSF4, BCL11A, PKLR, PTPN22, IL2RA, STAT3, CD59, CD40LG, STAT4, RHCE, TNFSF4, HBG1, PIGA, COPZ1, C4A, ITGAM, DEF6, TTC7A, PIK3CG,
IRF5, ABCG5, DOCK11, PIGT, ETS1, TPI1, ADAMTS13, CTLA4, DGKE, FCGR2A, CFB, HLA-DRB1, HMOX1, ZAP70, ATP11C, ABCB6, PFKM, RAG1, CR2, TREX1, UROD, DCLRE1C, ATP7B, SLC2A1, FOXP3,
PXK, CFH, TRAC, IL10, ANK1, CYBC1, ADAR, GCLC, GSR, WAS, BANK1, HBB, GNB2, PLD4, NT5C3A, STIM1, CD3G, PI4KA, FAS, CFI, C3, FASLG, UROS, HGD, NFKB1,
SPP1, GPI, GPX1, HBG2, SPTB, TLR7, PRKCD, ALDOA, KCNN4, GSS, SPTA1, CFHR1, RHD, CDAN1, SAT1, MECP2, KIAA0319L, FCGR2B, CFHR3, PDCD1, RFXAP, STAT1, PGK1, SLC4A1, BTNL2,
ITK, NBN, ABCG8, RAG2, CBLB, KMT2D, CD247, RNU7-1, NHEJ1, CASK, TNFAIP3, COL4A1, ACP5, PGM3, KLF1, IKZF2

Exact source: HP:0011895
